# myeloid leukocyte migration (GO:0097529)

Organism: Mus musculus
Source: miEAA, GO Annotations indirect mature

microRNAs (45):
- mmu-miR-103-3p
- mmu-miR-128-3p
- mmu-miR-129-5p
- mmu-miR-136-5p
- mmu-miR-137-3p
- mmu-miR-149-5p
- mmu-miR-15a-5p
- mmu-miR-17-5p
- mmu-miR-181a-5p
- mmu-miR-200a-3p
- mmu-miR-200b-3p
- mmu-miR-208a-5p
- mmu-miR-223-3p
- mmu-miR-24-3p
- mmu-miR-297a-5p
- mmu-miR-301b-3p
- mmu-miR-3095-5p
- mmu-miR-30a-5p
- mmu-miR-30b-5p
- mmu-miR-30c-5p
- mmu-miR-30d-5p
- mmu-miR-30e-5p
- mmu-miR-3108-5p
- mmu-miR-329-3p
- mmu-miR-340-5p
- mmu-miR-34b-5p
- mmu-miR-362-3p
- mmu-miR-381-3p
- mmu-miR-384-5p
- mmu-miR-425-5p
- mmu-miR-466a-3p
- mmu-miR-466d-3p
- mmu-miR-466f-3p
- mmu-miR-466i-3p
- mmu-miR-466l-3p
- mmu-miR-466m-3p
- mmu-miR-466o-3p
- mmu-miR-504-5p
- mmu-miR-539-3p
- mmu-miR-541-5p
- mmu-miR-669f-3p
- mmu-miR-758-3p
- mmu-miR-7b-5p
- mmu-miR-873a-5p
- mmu-miR-9-5p
